Organism: Homo sapiens
Source: Harmonizome dataset GWASdb SNP-Disease Associations
Set type: disease
Association: gene-disease associations by manual GWAS curation
Measurement: genetic association by data aggregation from genome-wide association and other genetic association studies

Genes (139):
SLC2A9, WDR1, ABCG2, SLC17A1, CLNK, PKD2, CARMIL1, SLC17A3, ZNF518B, SLC17A4, GCKR, SLC22A11, SLC22A12, SLC17A2, SLC16A9, SCGN, INHBC, NRXN2, PDZK1, GTF3C2, R3HDM2, TRIM38, IFT172, TRIM46, RREB1,
H1-2, MAP4K2, HNF4G, HLF, H2AC4, A1CF, HFE, H3C2, MEPE, EIF2B4, ZNF513, FNDC4, PPM1G, SFMBT1, SPP1, SNX17, NRBP1, H4C3, IGF1R, H2BC1, H1-6, OVOL1, UBE2Q2, ZNF512, SPATA31H1,
BAZ1B, SLC4A1AP, AGBL4, ATXN2, GPN1, H4C2, RELN, ASIC2, TBL2, CNTLN, MLXIPL, SF1, KAT5, TLL1, CD160, SH2B3, H2AC1, NRG4, PYGM, MPV17, BCL7B, TRIM54, BABAM2, MUC1, PRKAG2,
SHMT2, BCAS3, ORC4, RNF115, POLR3C, ACVR2A, NXPH4, GBA1LP, MBD5, RPL13A, AP5B1, SLC5A6, FLRT1, NUDT17, MAML2, HNF1A, INSR, QRICH2, MUC22, FRK, FGFR2, ZSCAN31, SLC22A7, TSHR, VSTM4,
VPS45, USP2, ARID1B, GALNTL6, BMPR2, F5, KLHL5, HBG2, CCDC102B, AOPEP, MYO18B, DCDC2, C1QTNF2, TENM2, SEMA6D, SLC48A1, FRAS1, NR5A2, LOC728755, TRAF3IP2, CALN1, ERC2, CES5A, ARHGAP26, SMIM23,
CDKL1, DACH1, ENOX1, RASGRP2, ZNF385B, GAB1, RERG, PTPRM, MXD3, GRIK2, HNF4A, RNH1, USP3, PRKCZ

Set: gout
Hereditary metabolic disorder characterized by recurrent acute arthritis, hyperuricemia and deposition of sodium urate in and around the joints, sometimes with formation of uric acid calculi. (Experimental Factor Ontology, EFO_0004274)
Link: http://jjwanglab.org/gwasdb/gwasdb2/gwasdb2/go_trait/DOID:13189
